microRNA set: Caskin1
Species: Mus musculus
Database: miEAA, miRTarBase mature

microRNAs (1):
mmu-miR-223-3p
